# ZNF121 (zinc finger protein 121)

Organism: Homo sapiens
Source: ChEA3 tissue library, prostate
Content: genes co-expressed with the factor in samples of this tissue

Co-expressed genes (300):
NDUFV3, RPS6KA6, PLCE1, NCALD, PSG2, ZNG1C, RPSAP48, RO60, USP8, TNFSF13B, ZNF397, ZNF480, ZC3H8, ZNF302, SHOX, FLVCR1, SINHCAFP3, CNOT6L, GDPGP1, NEUROD2, HEPACAM, RP11-38O23.4, HNRNPA1P54, RP4-569D19.5, KCNJ3,
CNNM2, S1PR2, YIPF4, UBE2W, SLITRK4, LRRC69, RAB12, ZNF419, FOXP1, GPM6A, NEGR1, RIF1, KCNJ15, BTBD7P1, FGF23, KCNJ2, TPH1, ME2, TNPO1, LCMT2, GOLM2, RRP15, PCDHGA10, PUS7L, FBXL18,
ZPR1, GPR82, ZNF708, TRIM13, ZNF37A, LRAT, BRWD1, ZNF26, BICC1, SKIL, PPARA, ZNF254, GMFB, SCAF11, LMOD3, MLLT3, RIPOR2, INTS6, KIN, WIPF2, DOCK7, PLEKHA3, NEUROD1, CHORDC1, ZNF714,
ZNF451, RNF24, SOX11, BMPR1B, FAABTP, AFG2A, SSTR2, ZNF431, XRCC2, ZNF85, ATAD5, METTL8, ATAD3C, MED28, MLH3, ZNF100, ZNF426, NPM1P40, KRABD5, MRE11, AC092933.4, MPV17L, UBN2, ZNF808, MARVELD2,
USP15, RBM41, CEP295, PRP4K, ZNF780B, ZNF557, USP37, NUFIP2, HLA-DQA1, ZNF43, MAVS, OXA1L, ZNF493, SGK3, ZC3H14, ZNF546, TRIP11, SENP6, PHC3, EEA1, TTC28, BTN3A2, FAM184B, TRPM7, MGA,
ZNF529, MMS22L, SENP5, ZNF207, CEBPZOS, SCAI, ATAD2B, ZNF507, ZNF829, EXOSC6, ZFYVE16, NABP1, LNPEP, CCDC66, LPAR4, ZNF551, NAA16, RANBP17, YAF2, HYCC2, PYGO1, PARD6B, ICE2, FBXO22, PIK3C2A,
SLX4IP, SMCHD1, MTND2P2, ZNF675, ZNF621, THUMPD1, ESCO1, PAQR8, KANSL1L, NEDD9, ZNF141, ZNF721, MINDY2, ZNF320, PHF3, PTPN4, PRRG3, ABL2, CEP83, ZBTB37, ZDHHC21, ZNF66, ARID2, ZNF562, USF3,
ATRX, ZNF37BP, ZNF891, RABEP1, ZNF33B, N4BP2L2, SRSF6, MATR3, ZNG1A, ZNF850, ZNF382, PDS5B, DNAJB14, RP11-44M6.3, RUFY2, ATM, ZNF283, ARL5A, MTND1P32, MKLN1, TYW5, SP100, GPALPP1, DCAF16, HAUS3,
ZNF124, HELZ, MCPH1, CRYBG3, UBE3A, HYCC1, RBM28, TMEM161B, AC092881.1, ZNF573, ZNF782, MTND4P15, ZNF280D, ZNF566, ZNF587B, ZNF430, NAA25, POU2F1, TOR1AIP2, ZNF107, ZNF268, KRIT1, PWWP2A, SMAD2, BCLAF1,
RC3H1, CEP290, XRN1, UGGT2, LYRM7, HOOK3, LCOR, ZNF674, INO80D, PDE12, ZNF678, CD226, ZNF506, ERCC6L2, NAPG, ZFP14, RP11-1264N5.1, ORC2, SFT2D2, TLK1, PIAS2, THAP6, RNF168, RPP14, CD47,
CXCL14, PAXIP1, SHPRH, SLC60A2, CCDC14, FAM227A, XPNPEP3, SLC13A5, NHLRC2, RANBP2, ZBTB44, BPTF, ZBTB25, CNTLN, GK5, VPS13C, NF1, RLIM, MBTD1, ZNF644, ATR, MAP3K2, CADM1, POU5F2, EIF2AK2,
SPICE1, EFCAB13, ARHGAP28, AGO3, TET2, DNASE1, N4BP2, CENPC, NCBP3, CRLF3, ZNF91, LCLAT1, TMEM192, PCM1, ZNF519, ZNF233, CASP8, PLEKHA5, DDX52, LHFPL5, RBM12B, SPC25, ZNF195, ZNF766, BBIP1
